Gene list: cortical microtubule organization (GO:0043622)
Species: Drosophila melanogaster
Database: FlyEnrichr library GO Biological Process GeneRIF Predicted zscore
Set type: genes predicted for the term from their co-expression with genes already linked to it

Genes (17):
Cenp-C, cnk, Dcr-1, mei-41, msk, mus101, nito, Nup154, Nup358, pds5, PolG1, rig, rod, Sas-4, Spc105R, Sym, woc
